# sibutramine

Organism: Homo sapiens
Source: DSigDB
Evidence: text mining of abstracts

Genes named with it (10):
- GCG (glucagon): PMID 20508079, 20655673, 22301859, 20885921, 22370224, 22439841
- CYP2C8 (cytochrome P450 family 2 subfamily C member 8): PMID 21209232, 24262967, 24262967, 24038852, 24038852, 23777987
- CYP2B6 (cytochrome P450 family 2 subfamily B member 6): PMID 22830954, 21209232, 23381968, 20350955, 24262967, 24038852
- INS (insulin): PMID 21476207, 21337517, 19758358, 20385125, 21977970, 22165681
- HBB (hemoglobin subunit beta): PMID 23774460, 21092710, 20423740, 20463420, 20720348, 22046219
- TSPAN1 (tetraspanin 1): PMID 23444896, 23023867, 24821570, 19890256, 19890256
- LEP (leptin): PMID 21337517, 19937362, 20233310, 22165681, 25061325, 23428688
- PHETA1 (PH domain containing endocytic trafficking adaptor 1): PMID 20960545, 21612453, 24126545, 20188082, 24064009
- PNPLA3 (patatin like domain 3, 1-acylglycerol-3-phosphate O-acyltransferase): PMID 21319341, 22291493, 20538557, 22165681, 20423740, 23805709
- LNPEP (leucyl and cystinyl aminopeptidase): PMID 20094043, 21910668, 20463420, 20885921, 22439841
